Factor: Stat92E (Signal-transducer and activator of transcription protein at 92E)
Organism: Drosophila melanogaster
Source: ChIP-Atlas target genes
Method: ChIP-seq peaks within 1 kb of the transcription start site, averaged over public experiments; at most 1,000 genes are listed

Genes ranked by mean peak score (1000):
Mst87F, RpS30, CG18662, CG34168, RpS23, CG9920, CCHa1, RpS7, CG18469, CG12699, RpL17, RpL37-1, CG9016, Obp56f, CG8517, CG15200, nuf, CG7768, CG11106, CG42523, RpL10, RpLP2, Grx1t, Dpy-30L2, CG1136,
CG13747, CG13744, Antdh, CG1394, RpL15, CG13898, CG31226, RpS3A, Cyt-c-d, CG31808, CG30039, sm, CG43731, CG17344, stet, robl62A, goddard, CG8840, FASN2, CG17261, tomboy20, ProtA, CG14659, CG14658, CG45486,
RpL7A, RpL21, CG10919, CG1288, Ubc87F, Cdlc2, CG33922, CG13244, CG31639, RpS10b, dos, RpL8, CG5139, CG43349, CG43348, CG31788, CG1999, CG42795, CG34107, CG12817, CG15198, RpS21, RpL38, CG3104, CG30270,
CG2991, RpL26, CG4375, CG3124, atlas, CG30430, CG31806, CG43350, CG33669, CG13110, ATPsynCF6L, CG12617, eIF1A, Vps39, CG42635, CG31740, CG12689, CG18371, RpS19a, Rok, bol, unc79, CG5217, RpL18A, MESR4,
bru1, CG1324, RpL27, CG32450, CG31802, RpL37-2, CG32795, RpL23A, CG43816, CG34167, CG31820, CG13245, eIF4E4, CG15034, CG42688, CG17568, COX6CL, CG17154, CG15172, RpL19, CG3776, CG31870, RpL27A, Gs1l, CG34222,
CG13989, Ubc84D, CG45491, CG45489, CG12521, Tim13, CG42288, CG42287, CG34164, CG15800, CG14739, CG15425, CG43638, Tsp68C, CG8757, CG8750, CG43237, CG3330, CG15109, COX4L, CG31709, CG42758, CG13838, RpS2, eEF1beta,
Psi, CG6426, RpL5, soti, CG14589, mRpL55, CG6040, ATPsynD, CG31988, CG33704, CG17349, CG43439, CG32388, Tim17b2, CG34313, CG32832, CG31743, CG31206, eIF4E5, Lgr1, Atg8b, CG45603, RpL32, CG7943, CG6138,
CG3982, saturn, CG5050, ATPsynGL, RpS8, CG46025, RpL35, RpL7, Ripalpha, Dic2, CG46441, CG31949, CG42810, CG33668, CG8838, CG6380, CG42284, CG16894, CG4218, CG9072, CG43935, CG15475, CG6873, CG33284, RpS26,
CG5968, CG45764, CG12679, Pu, CG4286, Phb2, RpS15, CG11663, PI31, CG31913, RpLP1, CG13690, CG11885, Pka-R1, Mst77F, CG3618, SmE, CG34132, CG42830, CG31948, CG18641, ome, dgt3, Prosalpha3, CG43121,
CG10543, CG5089, CG42355, RpL10Aa, CG2871, CG14835, CG6290, CG32548, CG12464, CG6527, CG17470, RpS13, CSN8, CG45492, CG45490, CG13476, CG17030, hydra, Tssk, RpL36, Mybbp1A, jumu, CG31406, CG45494, CG45493,
CG45488, CG43784, p23, nmdyn-D7, lectin-33A, RpL9, Pglym87, Fkbp12, CG15124, RpL10Ab, Men, CG42853, bic, CG17574, CG32192, Dnaaf6, CG11298, COX6AL, Tim17b1, CG32081, RpLP0, CG7130, CG2113, CG1690, Ppm1,
CG31007, Edg78E, CG43702, CG30324, CG30099, CG15605, Tim23, Gpb5, CG15638, Prx1, CG15576, CG10734, l(3)05822, Dlc90F, jvl, eff, CG32713, CG12470, c-cup, Mst84Dd, Gip, CG15306, Ran, CG15201, Pif2,
CG31275, RpL13, Dref, CG11145, Mst33A, tHMG2, Prosalpha6T, Mzt1, CG9570, CG32299, CG32298, Prosbeta5R1, RpS5a, Mst84Dc, Mst84Db, Mst84Da, CG5614, CG3517, CG34175, mino, CG1958, CG9014, CG17931, RpS10a, Su(var)2-HP2,
Sec61beta, CG11068, Rh6, B9d1, sta, RpS29, CG12947, CG10839, Scsalpha2, Dys, CG31473, mil, ctrip, RpL40, Jheh3, CG43070, CG43069, CG3702, CG15471, Tom20, CG7668, CG17744, CG10862, CG4438, CG42597,
CG31787, CG14071, CG8746, CG13405, gom, Gar1, CG31910, Rh2, CG14297, prt, Gba1a, CG31468, TwdlG, CG14644, RpS3, RpL18, Neos, CG8065, CG13481, CG1137, CG33340, CG17784, Taf12L, Rsph3, CG32971,
CG15136, Tpl94D, CG16719, CG15296, t-cup, Obp44a, primo-2, primo-1, Argp, CG10317, Spec2, RpL13A, Dph4, CG7251, CG14926, CG32846, RpL34b, CG8132, CG34117, CG13186, CG32643, CG17329, CG17377, Daao2, CG13280,
CG6785, CG6770, Ran-like, CG13168, Nmdar1, CG43845, CG43108, Ser8, CG30065, CG15025, Ubi-p63E, Uch-L5, Tctp, SdhC, Jarid2, eIF4H2, Uch, CG34174, CG15385, CG14346, Spn31A, Pen, Irk2, CG10177, h-cup,
CG7557, CG43760, RpS14b, RpS14a, Dhdds, CG3548, ATPsynF, CG8476, S-Lap4, vrs, CG18549, CG33293, Tsp66A, Tapdelta, CG43397, CG12902, SkpF, CG15283, CG14113, Syx13, CG9254, CG12684, CG31008, alphaTub84B, CG32117,
CG12520, mdlc, CG9101, CG4390, CG17193, SdhCL, CG15258, SdhBL, CG32655, Ald1, plu, RpS18, CG8908, CG15578, CG15577, mEFTs, CG15142, eIF4E3, CG42658, CG17237, CG31128, Nacalpha, CG42383, Act5C, fig,
ppl, AcCoAS, RpS17, MTF-1, Prtl99C, CG42592, CG32847, CG3473, kermit, ATPsynB, CG42393, kdn, ND-B16.6, Pof, Lnpk, CatB, CG33228, CG12861, S-Lap7, CG8850, RpS24, CG3732, CG3581, mtSSB, glob2,
CG6126, CG31287, CG3092, Neu2, CG7519, CG7202, CG32119, RpL22-like, CG14740, ZnT86D, RpS25, CG4820, CG43922, CG13984, Cyt-c-p, CG4546, CG14837, eIF4E1, CG42650, CG2955, GluRIB, CG4477, CG33667, CG3483, betaTub56D,
CG33308, HP6, CG30429, Rack1, CG15459, CG15458, loopin-1, SmD1, Ptp69D, CG31882, CG14627, CG11379, Lasp, Dab, CG43954, CG14861, CSN1a, CG4691, Gr66a, BI-1, mask, Spase22-23, CG18131, CG15147, Acp95EF,
retinin, CG33060, ocn, ZIPIC, CG4988, CG5906, Hsc70-4, CG33664, Nubpl, CG31609, CG14995, CG18266, halo, Tim10, Ppcdc, Hsc70-2, CG42497, CG42496, CG31157, CG18132, tomboy40, CG9624, CG4669, CG43168, Rpn12R,
baf, Cka, px, CG11362, lov, dpr17, CG43106, CG32718, CG14537, spn-B, l(1)G0320, RpS28b, Afti, ATPsynE, CG30278, CG10589, Spn27A, CG34310, nis, Hsp26, Jupiter, Dlish, CG6791, CG10934, sing,
CG13010, CG6304, CG31909, CG31407, CG12784, Shark, CG2852, Vps28, CG31099, CG31380, CG31093, Fib, CG4520, CG3085, mRpL39, Prosbeta2, CG9029, CG10089, CG2267, timeout, RpL4, CG34308, BCAS2, COX5BL, Cnx14D,
glo, COX5A, pot, RpS11, CG8858, Dnali1, ND-B14.5AL, Mst98Cb, Mst98Ca, HLH3B, CG2652, tHMG1, betaTub85D, CG44261, CG17919, CG10298, CCT1, CG32806, Prosbeta2R1, CG10465, Slik, Rpn8, Ant2, ms(2)35Ci, Tpr2,
CG16964, CG15260, VhaPPA1-2, RpS5b, CG12106, blanks, Ubc2, Ret, DopEcR, CG32240, CG31624, bond, CG16739, CG43371, CG43328, CG43327, LManVI, CG42710, CG13539, sut4, Cht12, CG45066, CG42703, CG2269, CG7059,
CG3081, CG31482, CG45428, CG11226, Ir94d, CG18563, CG17380, pelo, hoip, Pka-C1, ccb, spir, Adk3, SkpE, CG31286, Yeti, ND-20L, CG15579, Fgop2, CG18304, Prosbeta4R2, Ccz1, hop, dlg1, Tim8,
Rpn10, COX8, CG7794, CG42841, CG31697, CG12693, mRpL9, Cyfip, Fkbp39, RpL31, CG12929, CG4891, Muc14A, CG34458, CG34457, CG14448, CG9308, betaTub65B, awd, CG1896, CG30350, CG14154, CG14153, Pat1, COX4,
CG17717, azot, CG30378, CG15452, Argk1, CG16984, CG14269, Hsp60B, CG1924, Fum3, su(w[a]), TfIIA-S-2, CG5381, CG4995, CG14631, link, Roe1, CAH15, Prosalpha4T1, CG14676, e(r), Flo2, CG32591, CG15128, Act42A,
CG42615, CG15395, w-cup, Ubi-p5E, CG3566, CG31415, CG9682, CG18404, I-3, CG32295, CG31538, CG12448, RFeSP, Sod1, gNacalpha, CG12853, Agps, sowi, Idh, Droj2, Culd, CG9550, CG31637, CG17230, Sod2,
Arp53D, CG4497, CG31804, crc, cona, CG7094, CG43400, CG14309, CG13088, CG8138, CG46298, CG43201, CG43178, CG43171, Vha16-2, MsrA, CG31867, Mesh1, Cyt-c1L, Agpat2, Aasdh, Mics1, CG30355, CG2865, CG1418,
CG12163, CG2225, Clk, CG32371, CG18063, CG5280, gskt, CG17010, CG15498, CG15482, CG9106, CG45307, CG12438, CG13473, CG7742, CG31459, CG43997, CG1722, CG30056, CG2533, CG43779, CG16825, chic, boss, CG6656,
CG31178, CG12729, CG5984, PPYR1, HisRS, CG6470, CG34284, CG14294, Bx, SkpA, eEF1gamma, Trxr2, CG11404, Dif, CG5043, CG33928, CG33322, CG33136, nudC, Obp8a, CG9674, CG7164, Brd7-9, CG34181, CG15369,
CG15368, Trs20, SsRbeta, Clc, CG17233, CG15403, RpS4, Prosalpha5, GstS1, Mpcp2, CG12620, CG43089, CG4080, Stat92E, Dhc36C, CG31735, RpL11, Mul1, CG18508, CG13926, CG12105, Bre1, pdgy, eag, CG9030,
CG31050, Proc-R, CG7024, Fer2LCH, CG46385, tant, Hsp70Bb, Cby, CG6569, CG31952, CG6878, CG46304, CG33666, mRpL12, SIFa, CG4681, Fem-1, CG43800, CG42851, CG33252, CG32236, dpr18, Calr, CG12395, CG12963,
CG31055, ena, UQCR-14L, Ggt-1, CG8141, CG44403, Tim17b, CG43233, CG3557, CG34188, CG11666, CG11373, tctn, eIF1, Larp4B, CG9222, B9d2, Fbl6, CG18335, Nap1, CG33665, CG32026, CG30376, CG12126, FucTB,
Nil, CG42847, CG1631, ttm2, pum, S-Lap3, RhoGEF3, CG32459, Pos, pont, Sirt6, Rpt6R, Nuak, CG4983, CG43777, CG12307, CG5916, Mic26-27, CG42692, CG46383, CG31204, CG31088, CG17376, CG17300, CG12637,
CG13004, Vtld, CG42529, Rpn13, OXA1L, CtsL1, CG15208, CG12831, CG17991, QIL1, CG9632, CG43277, bam, S-Lap8, RpS27, Nup37, CG5024, CG2336, CG17770, CG12860, Acam, Ist1, CG43646, sno, nac,
Sgt1, RpL23, REG, CG9391, CG9389, CG31342, CG13531, ifc, CG43405, CG13494, RpL12, CG12118, CG34029, CG14402, CG11726, CAH13, Bet5, CG34460, CG34459, ZnT77C, ND-39, CG32425, abo, SCAR, CG31819
